Organism: Homo sapiens
Source: Orphanet rare diseases and associated genes

Associated genes (1):
- CDKN1C (cyclin dependent kinase inhibitor 1C): disease-causing germline mutation(s) (gain of function), PMID:25057881

Disease: Intrauterine growth restriction-short stature-early adult-onset diabetes syndrome
A rare genetic endocrine disease characterized by intrauterine growth restriction, failure of an adolescent growth spurt with proportional adult short stature, insulin resistance, and early adulthood-onset diabetes. Minimal subluxation of the fifth metacarpal-phalangeal joint has been reported, while metaphyseal dysplasia is absent. Testicular volume is low, but fertility is normal. There is no evidence of primary adrenal insufficiency.
Identifier: ORPHA:436144
Parent terms: is a Rare insulin-resistance syndrome
